microRNA set: HMGB1
Species: Homo sapiens
Database: miEAA, NPInter precursor

microRNAs (4):
hsa-mir-148a, hsa-mir-148b, hsa-mir-181d, hsa-mir-222
